Set: Cell surface interactions at the vascular wall
Species: Homo sapiens
Database: Harmonizome dataset Reactome Pathways 2024
Link: https://reactome.org/PathwayBrowser/#/R-HSA-202733
Set type: pathway
Association: protein-pathway associations from curated pathways
Measurement: association by literature curation

Genes (141):
- ANGPT1 (angiopoietin 1)
- ANGPT2 (angiopoietin 2)
- ANGPT4 (angiopoietin 4)
- APOB (apolipoprotein B)
- ATP1B1 (ATPase Na+/K+ transporting subunit beta 1)
- ATP1B2 (ATPase Na+/K+ transporting subunit beta 2)
- ATP1B3 (ATPase Na+/K+ transporting subunit beta 3)
- BSG (basigin (Ok blood group))
- CAV1 (caveolin 1)
- CD177 (CD177 molecule)
- CD2 (CD2 molecule)
- CD244 (CD244 molecule)
- CD44 (CD44 molecule (IN blood group))
- CD47 (CD47 molecule)
- CD48 (CD48 molecule)
- CD58 (CD58 molecule)
- CD74 (CD74 molecule)
- CD84 (CD84 molecule)
- CD99 (CD99 molecule (Xg blood group))
- CD99L2 (CD99 molecule like 2)
- CEACAM1 (CEA cell adhesion molecule 1)
- CEACAM3 (CEA cell adhesion molecule 3)
- CEACAM5 (CEA cell adhesion molecule 5)
- CEACAM6 (CEA cell adhesion molecule 6)
- CEACAM8 (CEA cell adhesion molecule 8)
- COL1A1 (collagen type I alpha 1 chain)
- COL1A2 (collagen type I alpha 2 chain)
- CXADR (CXADR cell adhesion molecule)
- DOK2 (docking protein 2)
- EPCAM (epithelial cell adhesion molecule)
- ESAM (endothelial cell adhesion molecule)
- F11R (F11 receptor)
- F2 (coagulation factor II, thrombin)
- FCAMR (Fc alpha and mu receptor)
- FCER1G (Fc epsilon receptor Ig)
- FN1 (fibronectin 1)
- FYN (FYN proto-oncogene, Src family tyrosine kinase)
- GAS6 (growth arrest specific 6)
- GLG1 (golgi glycoprotein 1)
- GP6 (glycoprotein VI platelet)
- GPC1 (glypican 1)
- GRB14 (growth factor receptor bound protein 14)
- GRB2 (growth factor receptor bound protein 2)
- GRB7 (growth factor receptor bound protein 7)
- GYPA (glycophorin A (MNS blood group))
- GYPB (glycophorin B (MNS blood group))
- GYPC (glycophorin C (Gerbich blood group))
- HRAS (HRas proto-oncogene, GTPase)
- IGH (immunoglobulin heavy locus)
- IGL (immunoglobulin lambda locus)
- IGLL1 (immunoglobulin lambda like polypeptide 1)
- IGLL5 (immunoglobulin lambda like polypeptide 5)
- INPP5D (inositol polyphosphate-5-phosphatase D)
- ITGA3 (integrin subunit alpha 3)
- ITGA4 (integrin subunit alpha 4)
- ITGA5 (integrin subunit alpha 5)
- ITGA6 (integrin subunit alpha 6)
- ITGAL (integrin subunit alpha L)
- ITGAM (integrin subunit alpha M)
- ITGAV (integrin subunit alpha V)
- ITGAX (integrin subunit alpha X)
- ITGB1 (integrin subunit beta 1)
- ITGB2 (integrin subunit beta 2)
- ITGB3 (integrin subunit beta 3)
- JAM2 (junctional adhesion molecule 2)
- JAM3 (junctional adhesion molecule 3)
- JAML (junction adhesion molecule like)
- JCHAIN (joining chain of multimeric IgA and IgM)
- KRAS (KRas proto-oncogene, GTPase)
- L1CAM (L1 cell adhesion molecule)
- LCK (LCK proto-oncogene, Src family tyrosine kinase)
- LOC102723407 (immunoglobulin heavy variable 4-38-2-like)
- LYN (LYN proto-oncogene, Src family tyrosine kinase)
- MAG (myelin associated glycoprotein)
- MERTK (MER proto-oncogene, tyrosine kinase)
- MIF (macrophage migration inhibitory factor)
- MMP1 (matrix metallopeptidase 1)
- NRAS (NRAS proto-oncogene, GTPase)
- OLR1 (oxidized low density lipoprotein receptor 1)
- PECAM1 (platelet and endothelial cell adhesion molecule 1)
- PF4 (platelet factor 4)
- PF4V1 (platelet factor 4 variant 1)
- PICK1 (protein interacting with PRKCA 1)
- PIK3CA (phosphatidylinositol-4,5-bisphosphate 3-kinase catalytic subunit alpha)
- PIK3CB (phosphatidylinositol-4,5-bisphosphate 3-kinase catalytic subunit beta)
- PIK3R1 (phosphoinositide-3-kinase regulatory subunit 1)
- PIK3R2 (phosphoinositide-3-kinase regulatory subunit 2)
- PLCG1 (phospholipase C gamma 1)
- PPIA (peptidylprolyl isomerase A)
- PPIL2 (peptidylprolyl isomerase like 2)
- PROC (protein C, inactivator of coagulation factors Va and VIIIa)
- PROCR (protein C receptor)
- PROS1 (protein S)
- PSG1 (pregnancy specific beta-1-glycoprotein 1)
- PSG11 (pregnancy specific beta-1-glycoprotein 11)
- PSG2 (pregnancy specific beta-1-glycoprotein 2)
- PSG3 (pregnancy specific beta-1-glycoprotein 3)
- PSG4 (pregnancy specific beta-1-glycoprotein 4)
- PSG5 (pregnancy specific beta-1-glycoprotein 5)
- PSG6 (pregnancy specific beta-1-glycoprotein 6)
- PSG7 (pregnancy specific beta-1-glycoprotein 7)
- PSG8 (pregnancy specific beta-1-glycoprotein 8)
- PSG9 (pregnancy specific beta-1-glycoprotein 9)
- PTPN11 (protein tyrosine phosphatase non-receptor type 11)
- PTPN6 (protein tyrosine phosphatase non-receptor type 6)
- SDC1 (syndecan 1)
- SDC2 (syndecan 2)
- SDC3 (syndecan 3)
- SDC4 (syndecan 4)
- SELE (selectin E)
- SELL (selectin L)
- SELP (selectin P)
- SELPLG (selectin P ligand)
- SHC1 (SHC adaptor protein 1)
- SIRPA (signal regulatory protein alpha)
- SIRPG (signal regulatory protein gamma)
- SLC16A1 (solute carrier family 16 member 1)
- SLC16A3 (solute carrier family 16 member 3)
- SLC16A8 (solute carrier family 16 member 8)
- SLC3A2 (solute carrier family 3 member 2)
- SLC7A10 (solute carrier family 7 member 10)
- SLC7A11 (solute carrier family 7 member 11)
- SLC7A5 (solute carrier family 7 member 5)
- SLC7A6 (solute carrier family 7 member 6)
- SLC7A7 (solute carrier family 7 member 7)
- SLC7A8 (solute carrier family 7 member 8)
- SLC7A9 (solute carrier family 7 member 9)
- SOS1 (SOS Ras/Rac guanine nucleotide exchange factor 1)
- SPN (sialophorin)
- SRC (SRC proto-oncogene, non-receptor tyrosine kinase)
- TEK (TEK receptor tyrosine kinase)
- TGFB1 (transforming growth factor beta 1)
- THBD (thrombomodulin)
- TNFRSF10A (TNF receptor superfamily member 10a)
- TNFRSF10B (TNF receptor superfamily member 10b)
- TNFRSF10D (TNF receptor superfamily member 10d)
- TREM1 (triggering receptor expressed on myeloid cells 1)
- TSPAN7 (tetraspanin 7)
- VPREB1 (V-set pre-B cell surrogate light chain 1)
- VPREB3 (V-set pre-B cell surrogate light chain 3)
- YES1 (YES proto-oncogene 1, Src family tyrosine kinase)
